ceh-90 (Homeobox domain-containing protein)
Caenorhabditis elegans, TFLink, small- and large-scale evidence

Targets (191):
acdh-13, adm-4, akap-17A, algn-14, anmt-1, ari-1.4, arv-1, asd-1, atad-3, atp-5, bag-1, bir-1, bmy-1, calu-2, cap-2, cav-2, cct-8, cdc-48.1, cdc-73, cdk-9, ced-5, cee-1, ceh-21, cept-2, cest-5.1,
cfim-1, chaf-1, cnk-1, coa-3, col-71, copz-1, cox-5A, cpn-3, cwc-15, cyc-2.1, cyn-10, cyn-4, dagl-2, dhhc-4, dhs-1, dnc-4, dnj-12, dnj-28, dph-2, dpm-3, drr-2, eas-1, eel-1, ehs-1, eif-1,
eif-3.B, elpc-2, emb-1, exoc-7, exos-9, fce-2, fli-1, gfm-1, gly-5, gly-9, gmps-1, gna-1, hcp-6, hda-11, hda-6, him-10, hira-1, hpr-9, hsp-60, hsp-90, hxk-2, ints-8, iscu-1, jmjc-1, lact-9,
lcmt-1, ldp-1, let-630, lig-4, lin-45, lin-54, lin-9, lipl-7, lmtr-3, lron-10, madf-11, mesp-1, metr-1, mff-2, mib-1, mog-3, mog-4, mppb-1, mre-11, mrpl-18, mrpl-28, mrps-35, mrt-2, mtcu-2, mtx-1,
mys-1, nasp-2, nol-56, npp-13, npp-6, npp-8, nrde-2, nsun-1, pap-1, pas-3, pfd-4, pfd-5, pho-11, pigb-1, pign-1, pinn-1, pis-1, plrg-1, pole-1, polq-1, pop-1, pph-4.1, ppm-1.G, pptr-2, prp-19,
psf-1, rbbp-5, rbm-28, rfc-2, rict-1, rnh-2, rnp-2, rom-4, rpl-12, rpl-15, rpl-18A, rpl-3, rpl-35, rpl-37A, rpl-7A, rps-12, rps-23, rsy-1, rtcb-1, sas-4, sax-2, scc-2, sco-1, sdz-1, sec-12,
sec-61.G, set-16, set-21, ska-1, ska-3, slc-25A42, smc-3, smu-2, sna-2, snf-10, sop-3, spd-1, spd-5, sqd-1, srh-89, ssup-72, sup-35, supr-1, sur-7, sws-1, taf-12, taf-7.2, tag-124, tag-72, tasp-1,
tin-13, tkt-1, tpp-2, tra-4, tufm-2, ufd-3, usp-39, vps-20, vps-24, vps-33.1, wdr-5.3, wdr-60, wrm-1, xnd-1, yars-2, ztf-23
